Organism: Rattus norvegicus
Source: Rat Genome Database disease ontology annotations
Evidence codes: ISO sequence orthology

Genes annotated directly (1):
- Prdm6 (PR/SET domain 6): ISO from OMIM; ISO from ClinVar PMID:25741868

Disease: Patent Ductus Arteriosus 3
Identifier: DOID:9007470
Synonyms: PDA3; PRDM6-related condition
Parent terms: is a patent ductus arteriosus
